Gene list: 17q23.1q23.2 microdeletion syndrome ORPHA:261279
Species: Homo sapiens
Database: Enrichr library Orphanet Augmented 2021
Set type: genes associated with a disease
Resource: http://www.orphadata.org/

Genes (101):
- LINC02898 (long independently transcribed non-coding RNA 2898)
- KCNG4 (potassium voltage-gated channel modifier subfamily G member 4)
- CFAP97D1 (CFAP97 domain containing 1)
- PCDHB1 (protocadherin beta 1)
- PRDM6 (PR/SET domain 6)
- AC156455
- CSPG4P12 (chondroitin sulfate proteoglycan 4 pseudogene 12)
- CLDN18 (claudin 18)
- MORC4 (MORC family CW-type zinc finger 4)
- PCDHB13 (protocadherin beta 13)
- ADAM32 (ADAM metallopeptidase domain 32)
- SHOX (SHOX homeobox)
- APPBP2 (amyloid beta precursor protein binding protein 2)
- TCF21 (transcription factor 21)
- SLC35E3 (solute carrier family 35 member E3)
- KCTD19 (potassium channel tetramerization domain containing 19)
- LRRC74B (leucine rich repeat containing 74B)
- USP8 (ubiquitin specific peptidase 8)
- RPLP0P2 (ribosomal protein lateral stalk subunit P0 pseudogene 2)
- XKR5 (XK related 5)
- CYP4F8 (cytochrome P450 family 4 subfamily F member 8)
- TCF23 (transcription factor 23)
- PGM5P2 (phosphoglucomutase 5 pseudogene 2)
- RIPPLY3 (ripply transcriptional repressor 3)
- TBX2 (T-box transcription factor 2)
- GPATCH2 (G-patch domain containing 2)
- AC008132
- PPP5D1P (PPP5 tetratricopeptide repeat domain containing 1, pseudogene)
- AC008565
- KCNE4 (potassium voltage-gated channel subfamily E regulatory subunit 4)
- SRGAP1 (SLIT-ROBO Rho GTPase activating protein 1)
- GDNF (glial cell derived neurotrophic factor)
- SLC16A4 (solute carrier family 16 member 4)
- GDF5-AS1 (GDF5 antisense RNA 1)
- SPATA17 (spermatogenesis associated 17)
- EMP2 (epithelial membrane protein 2)
- C4orf36 (chromosome 4 open reading frame 36)
- CLEC3A (C-type lectin domain family 3 member A)
- POTEC (POTE ankyrin domain family member C)
- ZNF70 (zinc finger protein 70)
- FER1L5 (fer-1 like family member 5)
- TSPAN10 (tetraspanin 10)
- LGSN (lengsin, lens protein with glutamine synthetase domain)
- CHIAP2 (chitinase, acidic pseudogene 2)
- PLEKHH2 (pleckstrin homology, MyTH4 and FERM domain containing H2)
- PCDHGA8 (protocadherin gamma subfamily A, 8)
- NUP210L (nucleoporin 210 like)
- COLEC12 (collectin subfamily member 12)
- TBX5 (T-box transcription factor 5)
- TLCD2 (TLC domain containing 2)
- ALG11 (ALG11 alpha-1,2-mannosyltransferase)
- PCDHB16 (protocadherin beta 16)
- COL6A6 (collagen type VI alpha 6 chain)
- IZUMO1 (izumo sperm-oocyte fusion 1)
- LRRD1 (leucine rich repeats and death domain containing 1)
- PEAK1 (pseudopodium enriched atypical kinase 1)
- ASB18 (ankyrin repeat and SOCS box containing 18)
- REXO1L1P (REXO1 like 1, pseudogene)
- INTU (inturned planar cell polarity protein)
- RHBG (Rh family B glycoprotein)
- GSTT4 (glutathione S-transferase theta 4)
- NOX5 (NADPH oxidase 5)
- AC073065
- MAB21L3 (mab-21 like 3)
- TPTE2P2 (TPTE2 pseudogene 2)
- OR11A1 (olfactory receptor family 11 subfamily A member 1)
- KIAA1328 (KIAA1328)
- CNKSR3 (CNKSR family member 3)
- RILPL1 (Rab interacting lysosomal protein like 1)
- NEDD4 (NEDD4 E3 ubiquitin protein ligase)
- VGLL3 (vestigial like family member 3)
- HCAR1 (hydroxycarboxylic acid receptor 1)
- TFPI (tissue factor pathway inhibitor)
- STK3 (serine/threonine kinase 3)
- TMEM78 (transmembrane protein 78)
- PODNL1 (podocan like 1)
- STXBP4 (syntaxin binding protein 4)
- FOXL2NB (FOXL2 neighbor)
- SCUBE3 (signal peptide, CUB domain and EGF like domain containing 3)
- OPHN1 (oligophrenin 1)
- ARHGAP28 (Rho GTPase activating protein 28)
- ADAMTSL3 (ADAMTS like 3)
- WFDC1 (WAP four-disulfide core domain 1)
- OLA1P3 (OLA1 pseudogene 3)
- FBXO24 (F-box protein 24)
- FAM186A (family with sequence similarity 186 member A)
- INMT (indolethylamine N-methyltransferase)
- ZBTB8A (zinc finger and BTB domain containing 8A)
- WTIP (WT1 interacting protein)
- CORIN (corin, serine peptidase)
- TBX4 (T-box transcription factor 4)
- TBC1D8B (TBC1 domain family member 8B)
- SFTPB (surfactant protein B)
- CCDC122 (coiled-coil domain containing 122)
- MIPOL1 (mirror-image polydactyly 1)
- PKD1L2 (polycystin 1 like 2 (gene/pseudogene))
- MRPS17P1 (mitochondrial ribosomal protein S17 pseudogene 1)
- AC063976
- CCN5 (cellular communication network factor 5)
- PSG5 (pregnancy specific beta-1-glycoprotein 5)
- ZIK1P1 (zinc finger protein interacting with K protein 1 pseudogene 1)
